# sphingomyelin synthase activity

Organism: Gallus gallus
Source: Gene Ontology annotations
Aspect: molecular function
Evidence codes: IBA biological aspect of ancestor; IEA electronic annotation; ISS sequence or structural similarity

Catalysis of the reaction: 1,2-diacyl-sn-glycero-3-phosphocholine + ceramide = 1,2-diacyl-sn-glycerol + sphingomyelin.

Genes annotated directly (2):
- SGMS1 (sphingomyelin synthase 1): enables, IEA; IBA; ISS
- SGMS2 (sphingomyelin synthase 2): enables, IBA; IEA

Identifier: GO:0033188
Parent terms: is a phosphotransferase activity, for other substituted phosphate groups
